Compound: PD096104
Species: Homo sapiens
Database: Probes & Drugs

Targets (6):
- RXFP1 (relaxin family peptide receptor 1): biochemical pActivity 4.8
- NPSR1 (neuropeptide S receptor 1): biochemical pActivity 5.0
- BLA(TEM-2): biochemical pActivity 5.41
- PRNP (prion protein (Kanno blood group)): cellular pActivity 5.15
- KDM4E (lysine demethylase 4E): biochemical pActivity 4.4
- IMPA1 (inositol monophosphatase 1): biochemical pActivity 5.05
